# Malignant neoplasm of anus

Organism: Homo sapiens
Source: Enrichr library DisGeNET
Set type: genes associated with a disease
Resource: https://www.disgenet.org

Genes (11):
FLT1, MCM7, ELF3, EGFR, TFPI, TP53, GSTM1, GSTM2, MTOR, SPRR2A, CDKN2A
